TG(18:3(9Z,12Z,15Z)/20:1(11Z)/18:4(6Z,9Z,12Z,15Z))
Homo sapiens, Harmonizome dataset HMDB Metabolites of Enzymes

Link: http://www.hmdb.ca/metabolites/HMDB55226
Set type: metabolite
Association: protein-metabolite associations by manual literature curation
Measurement: association by literature curation

Genes (34):
- CPT2 (carnitine palmitoyltransferase 2)
- MGLL (monoglyceride lipase)
- MOGAT2 (monoacylglycerol O-acyltransferase 2)
- APOA4 (apolipoprotein A4)
- LPL (lipoprotein lipase)
- PLB1 (phospholipase B1)
- PNPLA4 (patatin like domain 4, phospholipase and triacylglycerol lipase)
- LIPC (lipase C, hepatic type)
- CPT1B (carnitine palmitoyltransferase 1B)
- PNLIP (pancreatic lipase)
- PNPLA3 (patatin like domain 3, 1-acylglycerol-3-phosphate O-acyltransferase)
- MTTP (microsomal triglyceride transfer protein)
- PNLIPRP2 (pancreatic lipase related protein 2 (gene/pseudogene))
- LIPA (lipase A, lysosomal acid type)
- CEL (carboxyl ester lipase)
- APOA5 (apolipoprotein A5)
- DGAT2 (diacylglycerol O-acyltransferase 2)
- LIPE (lipase E, hormone sensitive type)
- APOB (apolipoprotein B)
- CD36 (CD36 molecule (CD36 blood group))
- APOA1 (apolipoprotein A1)
- SLC27A1 (solute carrier family 27 member 1)
- LIPG (lipase G, endothelial type)
- MOGAT3 (monoacylglycerol O-acyltransferase 3)
- P4HB (prolyl 4-hydroxylase subunit beta)
- DGAT1 (diacylglycerol O-acyltransferase 1)
- APOC3 (apolipoprotein C3)
- CES1 (carboxylesterase 1)
- CETP (cholesteryl ester transfer protein)
- MOGAT1 (monoacylglycerol O-acyltransferase 1)
- CPT1A (carnitine palmitoyltransferase 1A)
- PNLIPRP1 (pancreatic lipase related protein 1)
- APOE (apolipoprotein E)
- LIPF (lipase F, gastric type)
